Bulbar Signs
Homo sapiens, Harmonizome dataset DisGeNET Gene-Phenotype Associations

Link: https://www.disgenet.org/browser/0/1/0/C1856507
Set type: phenotype
Association: gene-phenotype associations curated from genetic association studies
Measurement: genetic association by data aggregation from genome-wide association and other genetic association studies

Genes (29):
RYR1 GSN MATR3 ATXN1 SPG11 SLC39A14 MT-ND4 ACTA1 PLAA ARSA REEP1 MT-ATP6 KBTBD13 TPM3 MT-ND3 TPM2 MT-ND1 KLHL41 MT-ND6 FIG4 NEB GBA1 GFAP MT-ND2 CHMP2B
MYPN PSAP MT-ND5 PLA2G6
